# decreased guanine import

Organism: Schizosaccharomyces pombe
Source: PomBase single-locus phenotype annotations

A cellular process phenotype observed in the vegetative growth phase of the life cycle in which the import of guanine into the cell occurs to a lower extent than normal.

Genes whose perturbation gives this phenotype (1):
- hpt1 (xanthine phosphoribosyltransferase): pur1- (unknown, Not assayed or wild type, Substance quantification) PMID:14008

Identifier: FYPO:0001810
Synonyms: decreased guanine import across plasma membrane; decreased guanine import during vegetative growth; decreased guanine import into cell; decreased guanine uptake; reduced guanine import
Parent terms: is a abnormal guanine import
